Gene list: Aleurone_layer
Species: Homo sapiens
Database: Enrichr library Jensen TISSUES
Set type: genes or proteins expressed in a tissue or cell type
Resource: http://tissues.jensenlab.org/

Genes (15):
CHMP5, CHMP1A, BRWD3, NKD2, ISYNA1, ADH6, WFDC5, ADH4, ADH7, PGPEP1, CHMP4A, CHMP3, WFDC12, NKD1, GSE1
